# CG30431 (uncharacterized protein)

Organism: Drosophila melanogaster
Source: GTRD 18.06
Method: at least one ChIP-seq meta-cluster of the factor in the promoter, -1000 to +100 bp from the transcription start site

Bound genes (580):
CG42240, l(2)k01209, GstE13, lncRNA:CR42794, sds22, Art3, CG32243, CG43293, Fkbp14, CG44286, Son, Reg-5, Rev1, CG11357, larp, Mppe, RpS27, CG1635, FucTB, sgll, Cnep1r2, ND-MWFE, sqh, FBgn0086031, gish,
lncRNA:CR45668, msn, Reps, Cyt-b5, org-1, scat, asRNA:CR43257, Moe, CG5953, Jwa, CG42747, mars, Ufsp1, RpS5a, Sema5c, RpL22, NimC4, bbx, dnc, lncRNA:CR31840, Tmem18, brat, CG4496, CG8034, Dh31-R,
CG7379, Src64B, fliI, CG15747, CHES-1-like, Fsn, Chchd2, aay, E(spl)m2-BFM, Uhg4, CG3961, Nuak, ver, CG2258, snoRNA:Me28S-A774a, Nubp2, CG14762, pds5, lncRNA:CR31044, scaRNA:MeU5-C46, CG7183, FBgn0260441, Nost, CG12935, CG8142,
CG12643, TRAM, lncRNA:CR34335, CG4829, Kah, armi, snoRNA:Me28S-A982a, RapGAP1, amon, CG42394, CG7988, CG7099, CG31789, RasGAP1, Cnx99A, CG32100, nej, Kank, snoRNA:Or-CD11b, jigr1, barc, lncRNA:CR45650, Pex11ab, gce, Nup37,
Kap-alpha3, CG1236, sff, sloth1, MED30, lncRNA:CR43287, Adk2, Ino80, Ldh, CG8360, cnn, CG32982, CG18549, CG4707, asRNA:CR44512, CG17646, Rbsn-5, PlexA, CG10147, U2af50, Nepl20, Zfrp8, CG18622, GILT2, Ac13E,
TppII, CG8132, r2d2, CG3358, Aptx, px, pre-mod(mdg4)-V, Vinc, GCS2beta, Obp99b, Poxm, PAPLA1, Vps33B, mir-9378, Pdrg1, CG6415, FBgn0259700, CG13631, asRNA:CR44996, MFS10, CG10467, brwl, FBgn0265180, lncRNA:CR44619, lncRNA:CR45906,
Cyt-c1L, snoRNA:Me28S-G3255a, CG5757, CG1105, CG5098, CG8372, mir-282, CG1785, CG8188, asRNA:CR44031, CG12316, TH1, ph-p, Kmn2, nord, CG13807, CG5611, E(spl)mdelta-HLH, CG1965, tank, PNPase, Ssl1, CG5910, Act5C, snoRNA:Me28S-A774b,
Polr2B, lncRNA:CR44723, PolD2, Fhos, Drat, Rgl, CG13921, Mtl, Cht7, pico, Fur1, MED17, RpL28, by, Elp6, msi, bin3, row, CG9147, mir-4981, PKD, Smg5, CG13876, mir-375, CG8841,
lncRNA:CR44651, Pyroxd1, FBgn0037010, fok, CG13390, CngA, lncRNA:CR44895, Bulli, RluA-1, Pex16, CG42360, CG31808, Dpit47, RpS4, CG1142, Faf2, LeuRS-m, pre-mod(mdg4)-E, CG31174, eIF6, RpS28b, CG1602, CG17075, Brf, MED15,
CG7639, CG1792, CG12942, osp, CG13531, Ing5, magu, tRNA:Tyr-GTA-1-8, Fem-1, lncRNA:CR44366, CG11151, Grip71, lncRNA:CR44222, bcd, PIG-F, 140up, Btk, spi, Mon1, pont, CG6511, ninaG, Hsp83, stumps, CG6592,
Gapdh2, CAP, CG43736, loj, CG8892, HmgZ, lncRNA:CR44867, Sarm, sdk, Fbw5, SLIRP1, bves, CG42327, Atf3, CG10747, ITP, CG3552, mlt, Pex14, out, Atat, Coq7, CG2100, aru, Mkk4,
mRpS10, Trmt6, Snx21, CG13896, moody, sls, CG2608, FBgn0265191, mRpS2, Tina-1, CG7737, CG14352, CG34126, wrd, RpL8, snoRNA:Or-CD11a, CAH3, CG31431, cpo, PIG-G, Msp300, unc-119, CHMP2B, CG1607, Sirt6,
CG32022, pre-mod(mdg4)-U, lncRNA:CR44149, CG3009, Golgin97, chn, Irbp18, mRpL41, CG3792, Aef1, CG5131, Trp1, CG42353, mrt, CG8353, frc, rdgC, RpS10b, Pax, FBgn0259704, Tob, CG8036, dpr20, CG13018, CenG1A,
Atg2, RhoGAP16F, RpS20, stet, lncRNA:CR45345, CG17834, pbl, Rdh1, RpL23, tRNA:Tyr-GTA-1-7, CG1888, CG2698, CG2865, eIF5B, CG7632, SMC6, CG4297, l(2)gd1, CG34417, tst, asRNA:CR44429, Mnat9, sgg, CG4586, IntS6,
snoRNA:Psi28S-3327a, Gk1, PAN3, RpL27A, senju, asRNA:CR45804, Arl1, alc, CG3437, CG17778, tamo, Coq4, CG18128, FBgn0028336, sp3, OtopLa, Sk2, Pgk, asRNA:CR44065, CG8202, cag, Rtel1, pre-mod(mdg4)-AB, bbg, snoRNA:Psi28S-2562,
mrj, spidey, aph-1, APP-BP1, ttv, E23, Herp, SrpRbeta, tutl, eIF1, CG10602, cu, Phyhd1, CG12321, CG4497, lncRNA:CR43626, Kal1, bgcn, fray, PIG-Q, dx, Boot, E(z), CG2004, CG14965,
eIF2Bbeta, Pal1, CG3638, jar, PTPMT1, CG17294, Dic1, CG14100, ph-d, CG9743, Ptpmeg2, P5CDh1, lncRNA:CR45693, CG42361, ds, anox, lncRNA:CR44810, lncRNA:CR45595, Stt3A, phr6-4, pre-mod(mdg4)-X, Syx4, CG10479, lncRNA:CR45643, Tsp5D,
lncRNA:CR42862, Chro, snoRNA:Psi28S-2949, CBP, Samuel, Gprk2, Lamtor3, lncRNA:CR42657, eEF1gamma, snoRNA:Me18S-C1831, Hsp27, cm, mei-41, brm, Gmd, Sptz, CG12093, CG2993, ND-ASHI, Ns2, Rtnl1, RpL17, prage, CG13016, sloth2,
mtSSB, sick, app, CG11857, Hpf1, chif, Lectin-galC1, dpr14, papi, CG6204, CG10413, Ucp4A, ben, lncRNA:CR44966, CG8320, CG17726, Mer, Eogt, elav, Nepl19, Fer1HCH, Shc, SNRPG, Reph, tzn,
DUBAI, FBgn0259705, l(1)G0320, Ip6k, yin, asRNA:CR45928, CG6178, lin-52, pre-mod(mdg4)-W, nebu, Dp, gro, Setd3, CG34231, p38a, snoRNA:Or-aca5, Gdap2, Fbxl4, for, pre-mod(mdg4)-AD, lncRNA:CR43716, lncRNA:CR44209, Tcs5, mRpS23, Adck1,
SkpA, CG17896, RnrS, mRpL23, RpS15Aa, egl, pigs, eEF1alpha1, Ent2, pyx, Argk1, Cyp6u1, RpL7A, Ugalt, Gmppa, CG8079, fws, Alh, oxt, par-6, pdgy, NK7.1, Rme-8, ASPP, Elp5,
Alg3, Hrd3, cindr, Duox, CG13501, lncRNA:CR45541, CG1275, pre-mod(mdg4)-C, CG33229, CG31145, M1BP, CG13933, mthl1, CG17271, Mad, rdog, twz, Gcn5, Lon, CG11309, RpL23A, D19B, snoRNA:Or-CD11c, SLIRP2, Fer2LCH,
POSH, Dus2, CG43658, CG7694, CG6225, CG15771, Hexo2, CG32176, Hmt4-20, pre-mod(mdg4)-AE, RpL34b, snoRNA:Psi18S-1295, InR, Sesn, Lmpt, Rab3GAP1, pre-mod(mdg4)-Y, tty, pes, snoRNA:Psi28S-1232, CG8788, garz, CG12194, CG32767, CG2930,
CG3698, CG14434, lncRNA:CR44339, Lpin, CG9004
